PD134520
Homo sapiens, Probes & Drugs

Targets (4):
- ADORA2B (adenosine A2b receptor): cellular pActivity 7.3
- ADORA1 (adenosine A1 receptor): cellular pActivity 6.48
- ADORA3 (adenosine A3 receptor): cellular pActivity 9.13
- ADORA2A (adenosine A2a receptor): cellular pActivity 6.14
